regulation of defecation (GO:2000292)
Caenorhabditis elegans, WormEnrichr library Coexpression Predicted GO Biological Process 2018

Set type: genes predicted for the term from their co-expression with genes already linked to it

Genes (200):
aat-5, abts-3, acy-1, acy-2, aex-3, aex-6, amt-3, atgp-1, avr-14, bug-1, cab-1, cal-4, camt-1, cat-1, cca-1, ccb-1, cccp-1, cdk-14, cdka-1, ceh-18, cfi-1, cha-1, che-12, cho-1, ckk-1,
ckr-2, clip-1, cmk-1, cpna-4, cpna-5, daf-37, daf-5, dgk-1, dlk-1, dop-1, dop-2, dop-3, dop-5, dyc-1, dyn-1, eat-4, egl-10, egl-19, egl-2, egl-21, egl-3, egl-36, egl-8, exc-7, F10E7.9,
F21D12.3, F54C9.7, feh-1, flp-1, flp-18, flp-7, flp-9, frm-3, gar-1, gar-2, gar-3, gbb-1, gbb-2, glc-3, glc-4, glr-1, glr-5, gnrr-4, gpa-2, gpa-3, gpa-7, gpcp-1, grk-2, hda-4, hif-1,
hlh-30, ida-1, ins-1, ipp-5, jnk-1, jph-1, K09E9.4, kcc-2, kin-1, kin-2, kin-29, kin-36, klu-1, klu-2, lad-2, lgc-39, lgc-46, lgc-50, lgc-55, lgc-56, lgc-58, lin-14, lin-18, lin-2, lron-14,
M03C11.1, madd-4, mapk-15, marc-5, mec-1, mec-18, mec-2, mec-4, mec-9, mef-2, mgl-2, mgl-3, nac-3, nca-2, ncx-4, nhr-3, nlg-1, nlp-1, nlp-14, npr-16, npr-28, npr-3, odr-3, olrn-1, pde-1,
pde-3, pde-4, pdfr-1, pkc-1, pkc-2, plc-1, ptb-1, ptl-1, ptp-3, qui-1, rab-3, rab-37, ras-1, rbf-1, rga-6, rimb-1, sad-1, saeg-1, sbt-1, scd-2, sem-4, slo-1, slo-2, snf-11, sng-1,
snt-1, snt-3, snt-4, snt-5, snt-7, soc-2, sol-1, sta-1, svh-5, syd-1, tag-180, tax-6, tbc-16, tbc-8, tmc-1, tom-1, tpa-1, trk-1, trp-1, trp-2, twk-17, twk-43, twk-7, tyra-3, ubc-17,
unc-10, unc-103, unc-104, unc-13, unc-14, unc-16, unc-17, unc-18, unc-2, unc-25, unc-36, unc-41, unc-43, unc-47, unc-49, unc-53, unc-58, unc-64, unc-7, unc-73, unc-77, unc-79, unc-80, unc-9, zfh-2
